# glycogen storage disease IXB

Organism: Rattus norvegicus
Source: Alliance of Genome Resources disease annotations
Evidence codes: IEA electronic annotation

A glycogen storage disease IX characterized by autosomal recessive inheritance of hepatomegaly, short stature, hypotonia and accumulation of glycogen in both liver and muscle, without clinical symptoms, that has material basis in compound heterozygous mutation in the PHKB gene on chromosome 16q12.

Associated genes (1):
- Phkb (phosphorylase kinase regulatory subunit beta): implicated via orthology, IEA based on PHKB (Hsa), Phkb (Mmu)

Identifier: DOID:0111041
Synonyms: glycogenosis due to liver and muscle phosphorylase kinase deficiency; glycogenosis of liver and muscle, autosomal recessive; glycogenosis type 9B; glycogenosis type IXb; glycogen storage disease type 9B; glycogen storage disease type IXb
Parent terms: is a glycogen storage disease IX
